Chronic Lymphoproliferative Disorder Of Nk-Cells
Homo sapiens, Harmonizome dataset DisGeNET Gene-Disease Associations

Link: https://www.disgenet.org/browser/0/1/0/C1512709
Set type: disease
Association: gene-disease associations curated from genetic association studies
Measurement: genetic association by data aggregation from genome-wide association and other genetic association studies

Genes (17):
TSC22D1, NCAM1, FCGR3B, KLRD1, SPHK1, SOAT1, GZMB, TNFAIP3, KIR3DL1, FCGR3A, B3GAT1, GEM, STAT5B, PTK2B, STAT1, AKT1, STAT3
